Organism: Drosophila melanogaster
Source: Gene Ontology annotations
Aspect: molecular function
Evidence codes: IEA electronic annotation; ISS sequence or structural similarity

Genes annotated directly (1):
- Dus3: enables, IEA; ISS

GO term: tRNA-dihydrouridine47 synthase activity
Catalysis of the reaction: a 5,6-dihydrouracil47 in tRNA + NAD(P) = H+ + a uracil47 in tRNA + NAD(P)H.
Identifier: GO:0102265
Parent terms: is a tRNA dihydrouridine synthase activity
